Relations of Homo sapiens CXXC1 in curated interaction databases, through Pathway Commons

CXXC1 interacts with ABT1 (BioGRID) [PMID 33961781]; AHCY (IntAct) [PMID 28877994]; AKAP8 (DIP) [PMID 23995757]; ASH2L (IntAct/DIP/BioGRID/HPRD) [PMID 16253997, 18082152, 18680430, 19410543, 19433449, 20305087 and 9 more]; ATN1 (BioGRID) [PMID 24981860]; BAG2 (BioGRID) [PMID 33961781]; BOD1 (IntAct/BioGRID) [PMID 23508102, 26496610, 28514442, 33961781]; BOD1L1 (IntAct/BioGRID) [PMID 23508102, 24981860, 26496610, 28514442, 33961781]; BPTF (DIP) [PMID 23995757]; BUB3 (BioGRID) [PMID 24981860]; C17orf49 (DIP) [PMID 23995757]; CAMK2D (IntAct/BioGRID) [PMID 28514442, 33961781]; CCT8L2 (BioGRID) [PMID 33961781]; CHST5 (BioGRID) [PMID 33961781]; CREB3L3 (BioGRID) [PMID 33961781]; CT45A5 (BioGRID) [PMID 33961781]; CTTN (IntAct) [PMID 28877994]; DAXX (BioGRID) [PMID 33961781]; DNMT1 (BioGRID) [PMID 18680430]; DPY30 (IntAct/DIP/BioGRID) [PMID 23508102, 23870121, 23995757, 24981860, 26496610]; DYRK2 (IntAct/BioGRID) [PMID 32707033]; EDA (IntAct/BioGRID) [PMID 26186194, 28514442, 33961781]; ELF1 (IntAct/BioGRID) [PMID 35140242]; ELF2 (IntAct/BioGRID) [PMID 35140242]; ELF4 (IntAct/BioGRID) [PMID 35140242].
CXXC1 interacts with EP300 (IntAct/BioGRID) [PMID 23870121]; EPB41L1 (BioGRID) [PMID 33961781]; EPB41L3 (BioGRID) [PMID 33961781]; EPB41L4B (BioGRID) [PMID 33961781]; EPB41L5 (IntAct/BioGRID) [PMID 28514442, 33961781]; FEV (IntAct/BioGRID) [PMID 35140242]; FGF11 (BioGRID) [PMID 33961781]; FGF12 (BioGRID) [PMID 33961781]; H2AC20 (BioGRID) [PMID 33961781]; H2AC4 (BioGRID) [PMID 33961781]; H2AC8 (BioGRID) [PMID 33961781]; H2AJ (BioGRID) [PMID 33961781]; H2AX (IntAct/BioGRID) [PMID 28514442]; H2BC10 (BioGRID) [PMID 33961781]; H2BC4 (BioGRID) [PMID 33961781]; H2BC6 (BioGRID) [PMID 33961781]; H2BC7 (BioGRID) [PMID 33961781]; H2BC8 (BioGRID) [PMID 33961781]; H3C13 (BioGRID) [PMID 18082152]; H3C14 (BioGRID) [PMID 18082152]; H3C15 (BioGRID) [PMID 18082152]; H4C1 (BioGRID) [PMID 18082152, 30804502]; H4C11 (BioGRID) [PMID 18082152, 30804502]; H4C12 (BioGRID) [PMID 18082152, 30804502]; H4C13 (BioGRID) [PMID 18082152, 30804502].
CXXC1 interacts with H4C14 (BioGRID) [PMID 18082152, 30804502]; H4C15 (BioGRID) [PMID 18082152, 30804502]; H4C16 (BioGRID) [PMID 18082152, 30804502]; H4C2 (BioGRID) [PMID 18082152, 30804502]; H4C3 (BioGRID) [PMID 18082152, 30804502]; H4C4 (BioGRID) [PMID 18082152, 30804502]; H4C5 (BioGRID) [PMID 18082152, 30804502]; H4C6 (BioGRID) [PMID 18082152, 30804502]; H4C8 (BioGRID) [PMID 18082152, 30804502]; H4C9 (BioGRID) [PMID 18082152, 30804502]; HCFC1 (IntAct/DIP/BioGRID) [PMID 23870121, 23995757, 24981860, 26496610]; HCFC2 (IntAct/BioGRID) [PMID 24981860, 28514442, 33961781]; HEXIM1 (HPRD) [PMID 16253997]; HMGXB4 (DIP) [PMID 23995757]; HNF4A (BIND/IntAct/BioGRID) [PMID 14988562, 35140242]; HNRNPH1 (BioGRID) [PMID 26760575]; HSP90AA1 (BioGRID) [PMID 22939624]; HSP90AB1 (IntAct) [PMID 22939624]; INSRR (BioGRID) [PMID 33961781]; IRF7 (BioGRID) [PMID 35792897]; KANSL1 (BioGRID) [PMID 24981860]; KANSL2 (BioGRID) [PMID 24981860]; KANSL3 (BioGRID) [PMID 24981860]; KAT14 (BioGRID) [PMID 24981860]; KAT8 (BioGRID) [PMID 24981860].
CXXC1 interacts with KDM6A (BioGRID) [PMID 24981860]; KIFC1 (BioGRID) [PMID 18082152]; KMT2A (BioGRID) [PMID 18082152, 24981860]; KMT2B (DIP/BioGRID) [PMID 23995757, 24981860]; KMT2C (BioGRID) [PMID 24981860]; KMT2D (BioGRID) [PMID 18082152, 24981860]; KRT75 (IntAct/BioGRID) [PMID 26496610]; LRRTM4 (BioGRID) [PMID 33961781]; MAD2L1 (BioGRID) [PMID 33961781]; MAPT (IntAct) [PMID 26269332]; MAX (BIND) [PMID 12808131]; MBIP (BioGRID) [PMID 24981860]; MCRS1 (BioGRID) [PMID 24981860]; MDK (IntAct/BioGRID) [PMID 28514442, 33961781]; MEN1 (BioGRID) [PMID 18082152, 24981860]; MEOX2 (IntAct/BioGRID) [PMID 25416956]; MKI67 (IntAct/BioGRID) [PMID 26949251]; MTA2 (DIP) [PMID 23995757]; MYB (IntAct/BioGRID) [PMID 35140242]; MYC (BIND/IntAct/BioGRID) [PMID 12808131, 29467282, 35140242]; NAPA (IntAct) [PMID 28877994]; NAPG (IntAct) [PMID 28877994]; NCOA6 (BioGRID) [PMID 24981860]; NFIX (IntAct/BioGRID) [PMID 35140242]; NFKBIL1 (BioGRID) [PMID 33961781].
CXXC1 interacts with NFYC (IntAct/BioGRID) [PMID 35140242]; NME5 (BioGRID) [PMID 33961781]; NOL4 (BioGRID) [PMID 33961781]; NR5A1 (IntAct/BioGRID) [PMID 20211142]; NUP50 (IntAct/BioGRID) [PMID 26186194, 28514442, 33961781]; OBSL1 (BioGRID) [PMID 31343991]; OGT (IntAct/BioGRID) [PMID 23353889, 23508102, 27705803]; PAXIP1 (BioGRID) [PMID 24981860]; PES1 (IntAct/BioGRID) [PMID 28514442, 33961781]; PHF20 (BioGRID) [PMID 24981860]; PHF20L1 (BioGRID) [PMID 24981860]; PHGDH (IntAct) [PMID 28877994]; PIP4K2A (IntAct/BioGRID) [PMID 28514442, 33961781]; PLCD3 (BioGRID) [PMID 33961781]; PLEKHA7 (IntAct) [PMID 28877994]; PPP1CA (IntAct/BioGRID) [PMID 22321011]; PRMT2 (IntAct/BioGRID) [PMID 26186194, 28514442, 33961781]; PRNP (BioGRID) [PMID 36543142]; PRPS1 (IntAct/BioGRID) [PMID 26186194, 28514442, 33961781]; PSMC3 (IntAct/BioGRID) [PMID 26186194, 28514442, 33961781]; PTEN (IntAct/BioGRID) [PMID 21653829]; QKI (BioGRID) [PMID 33961781]; RBBP4 (DIP) [PMID 23995757]; RBBP5 (IntAct/DIP/BioGRID/HPRD) [PMID 16253997, 18082152, 18680430, 19410543, 19433449, 20305087 and 9 more]; RERE (BioGRID) [PMID 24981860].
CXXC1 interacts with RNF123 (BioGRID) [PMID 29676528]; RNF2 (IntAct/BioGRID) [PMID 24457600, 26496610]; RPL37A (BioGRID) [PMID 24981860]; RPN1 (IntAct) [PMID 28877994]; RPRD1B (IntAct) [PMID 28877994]; RPSA (IntAct) [PMID 28877994]; RRBP1 (IntAct) [PMID 28877994]; RSBN1 (IntAct/BioGRID) [PMID 28514442, 33961781]; RSPRY1 (IntAct) [PMID 28877994]; SAFB (IntAct) [PMID 28877994]; SATB2 (DIP) [PMID 23995757]; SDC4 (IntAct) [PMID 28877994]; SEC13 (IntAct) [PMID 28877994]; SEC23A (IntAct) [PMID 28877994]; SEC23B (IntAct) [PMID 28877994]; SEC24C (IntAct) [PMID 28877994]; SEH1L (IntAct) [PMID 28877994]; SEMA7A (IntAct) [PMID 28877994]; SEPHS1 (IntAct) [PMID 28877994]; SEPTIN2 (IntAct) [PMID 28877994]; SEPTIN7 (IntAct) [PMID 28877994]; SERPINH1 (IntAct) [PMID 28877994]; SET (IntAct) [PMID 28877994]; SETD1A (IntAct/BioGRID/HPRD) [PMID 16253997, 17355966, 17998332, 18082152, 18680430, 19410543 and 13 more]; SETD1B (IntAct/BioGRID) [PMID 17355966, 18680430, 19433449, 22939629, 23508102, 23870121 and 5 more].
CXXC1 interacts with SF1 (IntAct) [PMID 28877994]; SFPQ (IntAct) [PMID 28877994]; SGF29 (IntAct) [PMID 28877994]; SGTA (IntAct) [PMID 28877994]; SH3GL1 (IntAct) [PMID 28877994]; SH3KBP1 (IntAct) [PMID 28877994]; SHKBP1 (IntAct) [PMID 28877994]; SIPA1L3 (IntAct) [PMID 28877994]; SLBP (IntAct) [PMID 28877994]; SMAD1 (BioGRID) [PMID 27703004]; SMARCA1 (DIP) [PMID 23995757]; SMARCA2 (IntAct/BioGRID) [PMID 21653829]; SMARCA5 (DIP) [PMID 23995757]; SMN1 (IntAct) [PMID 28877994]; SMN2 (IntAct) [PMID 28877994]; SMTN (IntAct) [PMID 28877994]; SMURF1 (BIND/HPRD) [PMID 15761153]; SNRNP70 (IntAct) [PMID 28877994]; SNW1 (IntAct) [PMID 28877994]; SNX9 (IntAct) [PMID 28877994]; SORBS1 (IntAct) [PMID 28877994]; SORBS2 (IntAct) [PMID 28877994]; SPINT1 (IntAct) [PMID 28877994]; SPTAN1 (IntAct) [PMID 28877994]; SPTBN1 (IntAct) [PMID 28877994].
CXXC1 interacts with SQSTM1 (IntAct) [PMID 28877994]; SRC (IntAct) [PMID 28877994]; SRRM2 (IntAct) [PMID 28877994]; SRRT (IntAct) [PMID 28877994]; SSR1 (IntAct) [PMID 28877994]; STOML2 (IntAct) [PMID 28877994]; STON2 (IntAct) [PMID 28877994]; SULF2 (BioGRID) [PMID 33961781]; TADA3 (BioGRID) [PMID 24981860]; TAF1 (BIND) [PMID 12808131]; TAX1BP1 (IntAct/BioGRID) [PMID 25416956, 32296183]; TBP (IntAct/BioGRID/HPRD) [PMID 16713569]; TCP11L2 (IntAct/BioGRID) [PMID 32296183]; TP53 (IntAct/BioGRID) [PMID 23870121, 32807901]; TRIM67 (BioGRID) [PMID 36215168]; WDR5 (IntAct/DIP/BioGRID) [PMID 16253997, 18082152, 18680430, 19410543, 19433449, 20305087 and 10 more]; WDR77 (BioGRID/HPRD) [PMID 16253997]; WDR82 (IntAct/BioGRID/HPRD) [PMID 16253997, 18680430, 19410543, 19433449, 20516061, 23508102 and 2 more]; WDR82P1 (BioGRID) [PMID 16253997]; YEATS2 (BioGRID) [PMID 24981860]; YY1 (IntAct/BioGRID) [PMID 35140242]; ZNF408 (IntAct/BioGRID) [PMID 28514442, 33961781]; ZNF462 (DIP) [PMID 23995757]; ZNF608 (BioGRID) [PMID 24981860]; ZNF784 (BioGRID) [PMID 33961781].
CXXC1 interacts with ZRANB1 (BioGRID) [PMID 35944360]; ZXDB (BioGRID) [PMID 33961781]; ZZZ3 (BioGRID) [PMID 24981860].
CXXC1 is in a complex with ASH2L (IntAct/CORUM) [PMID 12670868, 14681455, 17355966, 22266653, 23508102, 25998713 and 2 more]; BOD1 (IntAct/CORUM) [PMID 12670868, 14681455, 22266653, 23508102, 25998713, 26886794 and 1 more]; BOD1L1 (IntAct/CORUM) [PMID 12670868, 14681455, 22266653, 23508102, 25998713, 26886794 and 1 more]; DPY30 (IntAct/CORUM) [PMID 12670868, 14681455, 22266653, 23508102, 25998713, 26886794 and 1 more]; HCFC1 (IntAct/CORUM) [PMID 12670868, 14681455, 22266653, 23508102, 25998713, 26886794 and 1 more]; HCFC2 (IntAct/CORUM) [PMID 12670868, 14681455, 22266653, 23508102, 25998713, 26886794 and 1 more]; OGT (CORUM) [PMID 23508102]; RBBP5 (IntAct/CORUM) [PMID 12670868, 14681455, 17355966, 22266653, 23508102, 25998713 and 2 more]; SETD1A (IntAct/CORUM) [PMID 12670868, 14681455, 17355966, 22266653, 23508102, 25998713 and 2 more]; SETD1B (IntAct/CORUM) [PMID 12670868, 14681455, 17355966, 22266653, 23508102, 25998713 and 2 more]; WDR5 (IntAct/CORUM) [PMID 12670868, 14681455, 17355966, 22266653, 23508102, 25998713 and 2 more]; WDR82 (IntAct/CORUM) [PMID 12670868, 14681455, 17355966, 22266653, 23508102, 25998713 and 2 more].